Organism: Bos taurus
Source: Gene Ontology annotations
Aspect: molecular function
Evidence codes: IBA biological aspect of ancestor; IEA electronic annotation

Genes annotated directly (6):
- IL17RE: enables, IEA; IBA
- IL17RC: enables, IEA
- IL17REL: enables, IEA; IBA
- IL17RA: enables, IEA; IBA
- IL17RD: enables, IEA
- IL17RB: enables, IEA

Further genes annotated to more specific terms (2):
IL27RA, IL6ST

GO term: interleukin-17 receptor activity
Combining with any member of the interleukin-17 family of cytokines and transmitting the signal from one side of the membrane to the other to initiate a change in cell activity.
Identifier: GO:0030368
Synonyms: IL-17 receptor activity; IL-17R
Parent terms: is a cytokine receptor activity
Child terms with annotated genes: interleukin-27 receptor activity (2)
